Relations of Homo sapiens PIGZ in curated interaction databases, through Pathway Commons

PIGZ interacts with CLTCL1 (BioGRID) [PMID 33961781]; DDX39A (BioGRID) [PMID 32393512]; HSPA5 (BioGRID) [PMID 33961781].